Prader-Willi Syndrome
Homo sapiens, Comparative Toxicogenomics Database

Identifier: MESH:D011218

Marker or mechanism genes (9):
- HERC2 (HECT and RLD domain containing E3 ubiquitin protein ligase 2): OMIM 176270
- MAGEL2 (MAGE family member L2): PMID 24076603
- MKRN3 (makorin ring finger protein 3): OMIM 176270
- MKRN3-AS1 (MKRN3 antisense RNA 1): OMIM 176270
- NPAP1 (nuclear pore associated protein 1): OMIM 176270
- PWAR1 (Prader Willi/Angelman region RNA 1): OMIM 176270
- PWRN1 (Prader-Willi region non-protein coding RNA 1): OMIM 176270
- SNORD115-1 (small nucleolar RNA, C/D box 115-1): OMIM 176270
- SNORD116-1 (small nucleolar RNA, C/D box 116-1): OMIM 176270
